microRNA set: ATPase-coupled transmembrane transporter activity (GO:0042626)
Species: Rattus norvegicus
Database: miEAA, GO Annotations indirect mature

microRNAs (1):
rno-miR-9a-3p
